Transcription factor: GSC2 (goosecoid homeobox 2)
Species: Homo sapiens
Database: ChEA3 tissue library, retina
Content: genes co-expressed with the factor in samples of this tissue

Co-expressed genes (300):
ABCG4, RTP5, ATP6V0A1, SLC17A7, PCBP3, DRD2, KCNIP2, FEV, VAMP2, IQSEC1, MADD, RASGRF1, SMAP2, GNAO1, TSPAN7, DSCAML1, CAMK1D, RAB3A, C1QL2, PACSIN1, OPN1LW, TOB2, STXBP1, USP2, SLC32A1,
CDK5R2, OR13J1, PTPRN, TMEM108, MAP4K1, PLEKHB1, DUSP8, HCN1, ESRRB, SNCB, ZFR2, OPN1SW, AMIGO1, SLC6A1, ENO2, SNAP91, TMEM59L, WNK2, RTN4RL1, BICRAL, RNF157, SCAMP5, TRAC, MARCHF9, TAFA3,
ARL3, RTBDN, NR1D1, CPNE6, MEF2D, ANKRD33, ZNF385A, CIPC, NAT16, CX3CL1, TPBGL, SGIP1, ESPN, SH3GL2, ASB8, SLC8A3, GABRR1, SPPL2C, ATP1B2, SMIM45, TMEM221, SLC24A2, RERE, GRINA, DRD4,
RDH8, CDR1, DNM1, SYNGR1, RAP1GAP, FAIM2, TMEM138, GNAZ, ATP1A3, CNRIP1, SLC6A9, NRXN2, RP11-169I9.2, POU6F1, RCVRN, WDTC1, SYN2, TLCD3B, DTX1, PRRT1, SYN1, GNG13, NOL4L, SEPTIN4, TMCC2,
MAPK8IP2, CPLX3, LHFPL4, SLC24A3, TRAJ49, SYNDIG1L, ARHGEF11, PRIMA1, TOM1L2, HPCAL4, CAMTA1, LINGO1, CDIP1, SUSD6, BRD3OS, NECAP1, ACHE, ROGDI, CACNG3, PTPRN2, JPH3, CCDC136, STK35, NSF, PDE6G,
CHRNA2, AMPH, PABPC1L2B, C1QL1, PDZD2, RCAN2, NGB, ADRB1, CNTNAP2, PER1, STX1B, NCOA1, RETREG3, UNC5A, GPR158, R3HDM2, GABRG2, TUSC2, HIPK1, GAREM1, GRIK1, HPCA, KCNH2, C2CD2, CLSTN1,
CTBP2, STAC2, ABLIM2, PPP2R5B, KLC2, LAMP5, CNGB1, MTATP6P1, VOPP1, AGAP1, PCARE, CFAP77, RIMKLA, GPR152, CASZ1, KCND3, ADCY5, NEBL, FAM222A, MAK, ASPHD2, OR1R1, USP11, ZNF385B, TCEAL6,
GRIN1, RAI2, DIRAS2, BBS4, ZNF467, MAPK4, PIP4P1, CNN2P8, SLC8A2, CLIP3, COBLL1, UBE2QL1, DLGAP2, ARHGAP32, KCNJ10, MT3, SYNGR3, HIPK2, FAM120B, MAP7D2, LIN7B, KAT5, IGSF21, AFF1, CDC42EP4,
KCNB1, DNAJC6, NAPB, SLC24A4, IDI2, SMIM24, KCNG4, PLXDC1, ARHGAP44, LINGO3, TMEM132C, FAM107A, SCRN1, HCN2, KLHL11, SNAP25, CALY, MYL4, NXPH3, RP1-161N10.1, AANAT, PPP1R3F, ZER1, RP11-96L14.7, ATP11A,
VDAC1, ARR3, GBA2, HAPLN4, RAX2, RP11-23J9.3, ENDOV, SUSD4, PNMA8B, PCDHGC4, SNPH, PLCD4, DNAJC18, PCSK1N, NEURL1, CNNM1, PCSK2, LRTM1, TSHZ1, CEP120, GPX3, PNMA5, SYNJ1, CABP4, AGT,
CCDC177, LGALSL, CAMK2G, SAXO5, GNAT1, NCDN, PITPNM2, PCDHAC2, NRTN, PDE6C, REEP6, MEGF11, LRIT1, SIRT3, ATXN1, CABP1, PPM1H, BCAN, GUCA1C, AKAP11, SPOCK2, ADD1, REEP2, TCEAL2, DHRS11,
HIRIP3, GLS2, CYGB, OSBP2, MCF2, RP5-1187M17.10, SLC24A1, ANKRD34A, SLC25A4, ATP8A2, SP2, EPHB6, SULT4A1, SIK3, CYTH1, RP11-4K3__A.3, GRM1, ALPL, RP11-476I15.5, IMPDH1, GNB5, DRD1, RP11-624J6.2, SLITRK2, PKP1
